Organism: Homo sapiens
Source: Harmonizome dataset Allen Brain Atlas Prenatal Human Brain Tissue Gene Expression Profiles
Set type: tissue
Association: gene-tissue associations by differential expression of gene across tissues
Measurement: gene expression by microarray

High expression (1641):
NDST1, NBPF3, KIF12, OR52L1, BEGAIN, NBPF11, KIF26A, LINC02145, NBPF10, RPL27A, GAB2, FBRSL1, FAM228A, RPS26P11, POLR2A, NOA1, KLF13, UBXN1, ADRB1, NBPF15, AGAP1, LINC00205, SP9, FAM215A, TAF3,
LOC643441, KRT83, SLC6A6, VASH1, BAGE3, CASC3, ITGA5, GOLGA2P3Y, ZNF479, PDCD11, TMEM120B, ADRA2C, ZNF296, LOC344593, PPP6R1, ZNF66, CAPN10, TNF, HSF1, KRTAP4-8, IRAK2, GOLGA6L9, LRRC8E, FFAR3, LAMB2P1,
NBPF8, ZNF467, EIF4B, ZNF728, MS4A3, NBPF1, HOXA9, RPS10, REXO1, LOC441728, PCK1, MSRA, GOLGA8J, URB1, C10orf62, ERN2, PRR21, C2CD4B, FAM221B, BAHCC1, LALBA, ZNF736, OR51T1, RPS15A, GOLGA6L5P,
AFAP1, LINC00260, NOPCHAP1, RAC3, CTRL, CLEC12A, ZNF141, OBSCN, TCF23, RPL28, OMP, SNRPD2, DDT, BAZ2A, ZFTA, NUTM1, ZNF429, CNNM1, NKAPD1, MYOZ3, EIF3A, POLRMT, ZNF208, TMEM86B, ZNF236,
TMC3, TAS2R8, NFKBID, GIPC3, EIF4BP3, SPATA25, TBX5, RPL23A, SH3PXD2A, FITM1, KLF17, HUWE1, NOL6, ZNF880, TLR9, CDK11A, HPD, DGAT1, PADI4, RHPN1, DRC5, FSCN3, FAM167B, MTA1, RPL32,
OR10P1, LOC100132658, C1QTNF4, FBF1, GGA2, KRTAP20-1, AARS2, RPL13A, LOC646513, SGCA, SLC35E2B, GPATCH4, GOLGA2P5, INF2, FAU, LUZP4, LOC100131479, FBL, MTR, UBXN6, GPR31, CICP26, ATOSB, ZNF138, SLC25A6,
APOA4, OR1L3, FBRS, LTBP4, NFKBIB, SLC17A4, ZNF587, ZNF813, PABPC1, KRTAP10-10, NFIX, TPT1, MYH6, SCN4A, MCM3AP, RPL17, LINC01599, OR5K1, GOLGA2, ARL14, SSH1, MED15, RPL22, DUSP8P1, ATP6AP1L,
CCDC9B, FAM25A, C5orf46, WWTR1-AS1, PGLS, ZNF117, OTUD6A, LOC729173, NAT2, SH2B2, PAQR6, SAMD14, GOLGA2P7, ALDH3B1, ZNF652, ZNF56P, ASIC3, MLXIP, MYLK3, ANP32B, RAD54L2, TMEM219, RALGAPB, USP17L25, SLC10A1,
CLDN8, SAMD1, TTTY14, KDM4B, OTUD7A, BICDL1, TBC1D16, CIC, UBTFL1, TMEM119, RIN3, HOXC12, TP73, PHF1, KRTAP19-5, GAL3ST3, CDK11B, RBM15B, ZNF598, RNF31, KREMEN1, APRT, DCAKD, NSA2, ZNF99,
IQCN, C22orf46P, CACNA1H, OR11H12, SYNJ2BP, ANP32A-IT1, MEGF8, HNF4A, C20orf141, RAB17, ORM1, TP53TG3, LOC100288367, LINC02897, BTNL2, CTRB2, ZNF761, PABPC3, ZBTB47, ZNF600, HIVEP3, CBL, MARF1, CARMN, ITGB6,
KCNK12, ETHE1, NINL, DLX3, LOC100130856, OR5AC2, IZUMO1R, SNAI3-AS1, KCNV2, SNHG7, PTPRCAP, STAG3L1, TRIM16L, MAZ, POLR1D, ZNF43, MPRIP, DAP3, TATDN2, MKNK2, DNAJC18, ZNF826P, MARCHF10, COBL, VAV2,
MYG1, CDV3, ASPNAT, LYRM4, PLEKHN1, FBXW4, APOL2, ANP32AP1, PLGLB2, KRTAP19-2, C1orf220, TRABD, APCDD1L, NDOR1, UBN1, CX3CR1, ELFN2, OR2D3, OR10K1, DIRC1, ZNF124, OR2T2, CELA1, PANX2, TLNRD1,
HMGN5, KRTAP4-2, GZMM, KRT76, TRIM63, SSBP4, LOC401242, CRIPAK, LRRC24, TEX264, DVL1, OR51G2, PMS2P5, TSR2, VPS37A, ADAM8, TSR1, CYP2F1, PROKR1, QRFP, TTTY15, EIF5B, PLEKHM3, MAFK, LOC113230,
UPK3A, ZNF962P, USP30-AS1, PEAK1, LDHB, DCDC2B, NUCLEOLIN, C16orf96, RPL24, FTSJ3, RPS27, ZNF668, ZNF737, MUC3A, SLC6A3, BCORL1, DYNC1LI2, SPATA31D3, ZNF733P, SNHG12, PRKCZ, RNF216P1, PRSS53, FLJ33534, PHF12,
ZNF468, BSND, CWC27, HAUS6, KATNAL1, COL10A1, TMEM258, OR5K3, SNX15, ZNF358, RNF126, MAMSTR, NPIPB4, ARPIN, MTSS2, KRTAP4-1, OR6K3, ZNF480, HCN2, ZNF595, CHMP3, EYA3, SLC1A7, RTN4RL1, ADAMTS13,
UNC79, RPL23AP82, HBG2, ALDH18A1, ARHGEF5, PFDN5, GAS2L1P2, RPS18, CROCC, CELSR3, MRPL41, ZC3H13, PURA, IL12B, MAGEC1, CLLU1-AS1, CSNK2A2, EEF2, NAT16, ZNF264, RELN, GSE1, DGKD, MIB2, SPACA3,
LOC441454, IGHG2, PIK3R2, MAS1, TMEM80, SPATA2L, DLX4, DDX46, TNRC6A, CTF1, KLK9, MCCD1, H3Y1, FLJ36848, OR6X1, PSMG3-AS1, UNKL, MSGN1, SRP14P1, AADACL4, KBTBD13, CILP, TGS1, RPL3, FRMD1,
TRIM40, NCOR2, PRSS22, PPP1R16A, MAX, SNRPD2P1, RPL19, BAG6, LINC00670, RPS23, ZEB1, SACK1H, SLAMF8, WDR13, ZSCAN21, NXPH4, CCDC163, ZC3HAV1L, S1PR4, ZC3H7B, NTN5, GNL3L, ATAD3C, ST14, OR2T12,
CCDC120, KRTAP27-1, RRN3P3, NPM3, PRR23B, DEFB104A, SLC67A1-AS, WFDC13, IGF2, NUDT16, PDE7B, TAF10, NPIPA3, SSR4, ROR1, SETD2, RPS27A, RPS17, LYNX1, GOLGA3, CENPBD2P, LOC100129852, TIFAB, LUC7L2, PEDS1-UBE2V1,
H1-7, AOC1, LYLDT1, TNXB, LOC100288908, PCNT, TSSK3, RPS29, RPS28, IGSF9B, PTDSS1, VSIR, HIC2, GPHB5, KIR3DL3, CCDC150, LOC100130264, RPP21, LHFPL7, ZNF678, MGC27345, GABPB2, GAS5, NPIPA5, GATAD2A,
RPL36, ANP32BP1, GPX5, PON1, ARHGAP39, TIAM2, EVL, RAB13, C20orf181, PTPN7, SRRM3, RPL23AP7, DMWD, FBXW12, FGG, GALR3, C6orf47, LINC00999, TAAR8, STRA6, TOMM7, GDNF, C11orf86, KRT14, MYO19,
AKNAD1, GOLGA2P11, LINC00598, FCER1A, CD244, CHAF1A, CYP4B1, FAM138F, RPL7, LMTK2, PRDM2, AIP, ADGRF1, ZNF580, UPK2, SYTL3, DUSP8, RBP2, OR5C1, PLGLB1, MECP2, RABL6, RPL13P5, TTC3, SLC34A3,
NDUFB11, UACA, ZNF676, LOC100131943, ACP3, IGFALS, NKX2-8, LOC100131294, KMT2A, OR5T3, EFNA2, SKI, PDILT, NHSL3, SIGIRR, OR10H5, GPR15LG, SMARCC1, GIGYF2, IL6R, POP1, LOC100128843, SET, B4GALNT4, IL38,
IPO9, FFAR4, SND1, TNFRSF8, SCN5A, MEAF6, LOC645937, ZNF714, EIF3G, TCEAL5, LOC100129455, SCGB2A2, COL26A1, ZNF3, KIF21B, CLDN19, ESRRA, JAK3, HMHB1, ZBTB48, CCDC187, ZSCAN2, CYP3A4, LINC00917, MYO1G,
NEXN-AS1, HMGCS2, FOXE3, TOMM22, LOC439951, ORMDL3, GKN1, B3GAT1, DAZAP1, TPGS1, MYH9, URAD, LSR, DIO2, OR6Q1, PFKM, ZNF160, PAM16, PLA2G4F, LINC00301, YBEY, FAT2, GXYLT1, KRABD2, POLE3,
CORO7, SACK1A, NCKAP5L, GLTPD2, MNT, KLF1, OR2V2, ZBTB26, HHLA1, LAX1, YY1AP1, ABCG8, LINC01205, OR2B11, RCBTB1, SOBP, ESR2, RPL39, MEFV, PAIP2B, MCF2L, SLC39A9, RASD2, CLASRP, GIGYF1,
ARID3A, INSL4, SEPTIN7P2, GPR150, KRT24, LEFTY2, C2CD4C, PPM1L, SPINK5, MAP3K10, EIF3H, SPRY3, PTMA, HOXC5, PZP, ATF5, DOK7, TBATA, PCDHGB5, KCTD7, RPS15, CCL22, LBX2, SRRM4, OR3A2,
MRPL48, OTOF, CYP1A2, ZNF91, CTBP1, ADAM33, LMOD1, CST6, CCR9, ITPRID1, LOC643438, FAM53B, MGLL, FAM90A27P, ABI3, KIF1C, SFSWAP, MRPL52, SFTPA1, LY6E, LINC00474, RPL36AL, RPS14, REX1BD, KRTAP4-12,
MLST8, PLLP, MINK1, PRR35, CGB5, RPL37, KRTAP5-1, RGSL1, ADA2, GALR2, SLC29A2, GAS2L1, RPSA, SCAMP5, HELZ2, NFASC, RTN4RL2, ZNF157, SLC4A1, MAFG, ZNF626, NHERF2, WFDC10A, IL17C, SCGB3A2,
KLRK1, NAA35, TSHB, MAP4, MGAT5, HTR3C, LCE5A, HGC6.3, DLGAP3, SLAMF9, ZNF681, LINC00052, TPRN, WFIKKN1, NIBAN2, FIRRE, MRPL30, RPL29P2, CIRBP-AS1, NLRP1, FGF23, C3P1, RPL37A, TUBB2B, SHOX,
HNRNPA1P60, ZNF730, R3HDM2, FBLN2, PROX2, TANC2, BRWD3, SHANK3, RNPEPL1, SIK1, NOXA1, SYT8, XKRY, EHF, FOXE1, VCF2, FLJ20518, UTY, TMCC2, SERPINB7, ZNF492, PDE4C, LINC00342, ERC2-IT1, IL13,
TRAF7, SLC35G5, RUFY4, RPL14, OR5L2, ZNF112, PCSK4, LRIT1, TBXA2R, DENND3, RAB39A, PCBP1-AS1, DDR2, ZNF680, CABP4, VTI1A, RPL7A, SEMA6B, MAP3K11, WDR72, LZTS3, SFN, LOC442572, MATN4, ZNF354A,
FGD2, AGER, SLC9A3, TMEM72, CHMP4C, ZCRB1, TFE3, RNPC3, ZNF570, CLCF1, KRTAP22-1, PALM, PRG2, SP7, TMEM255B, PIDD1, KIR2DL4, ZNRF4, ACOT6, AFP, GOLGA6L1, KRTAP9-8, RRN3P2, ZNF37BP, LCE1E,
CAPN15, BCL2L2, KLF16, GRK7, FGF3, IL32, ERVW-1, FOXD3, ALPK3, STARD8, TSSK1B, VCX3A, PHOX2A, CHFR, SPATA31H1, USP49, MYH7B, ARHGAP11A, WDR43, VSIG1, MGC34800, IPO4, PEX6, PABPC1P2, ZNF841,
ZNF430, ATP13A5, ZNF205, MAS1L, RAB41, GRIP2, IL25, ZNF726, DDX11L2, RSPH6A, CLDN25, NXF3, NPIPB15, ZNF223, OR4C11, ZFPM1, CD2, SEC31B, PRSS8, EVX2, ANKRD24, HDAC5, SIRT6, LLGL2, UTS2R,
TNFRSF6B, CCDC85C, CD79A, ABCA7, HCG27, WT1-AS, ZNF833P, SDR16C6P, PADI6, ESD, RDH16, ARRB2, UGT2B11, C1QC, YTHDC1, PKN1, OR4K2, LENG8, STX6, MMS19, NES, CACNG4, A1BG, CNGB1, SPTBN2,
HPSE2, LYPD4, SPEG, GBP7, AKR1A1, FABP12, SETD1B, GNGT1, FBXL18, MUC4, CNFN, FAM78A, GAMT, KRTAP19-8, RBCK1, AHSP, LINC01000, ZNF185, PACS2, RPL35A, LINC01587, P2RX3, TRIM50, PDCL2, CACNA1I,
PSMA7, SIX5, PRAF2, MICAL1, SLC24A1, OR10C1, LOC391322, CST7, CCDC177, GOLGA4, FAM223A, OR6Y1, EIF3LP3, TNFRSF18, GSR, ABCA4, MXD4, NUMBL, ENO4, MAGEB4, NOBOX, WAS, FRAT1, PNPLA2, MAPT-AS1,
NACA4P, CYP11B1, CYP3A7, LPIN2, KLK8, SHANK1, PM20D1, GJA4, NPAS1, RPL9, NPHS1, LOC90784, CD99P1, ZNF843, SP6, COL11A2, ARHGAP11B, ZNF444, KRTCAP3, MIR4435-2HG, SAMD10, TRIM28, OPHN1, CDC42BPB, CARMIL3,
CIMIP7, SELPLG, SERPINF2, KRTAP21-2, ZDHHC8, TMSB4XP8, DOCK2, C19orf67, TMIGD1, CRACR2B, APOC3, MAGEC3, CHAD, JPH4, COX6A1, IGF2BP1, OR51G1, SEMA6D, ADRA1A, RPL23AP64, B4GALNT2, NR2E3, NPIPB5, KLK14, LTB4R2,
ZNF675, AKR7A2P1, CILP2, PRR15L, APOL1, HBBP1, CHRND, NKAIN1, SLC52A1, NPVF, KRT79, SLC26A1, C8orf74, A2ML1, SLC22A20P, TRIM56, GNA11, TPTE2P6, SCNN1D, TNFSF13B, ZNF677, SLC5A3, NOS1AP, FAR2P1, TTLL3,
MIR205HG, MYOG, INPP5D, LRRIQ4, PSMC3IP, PLA2G2D, ACVRL1, LENEP, TDRG1, ZNF85, RPL13AP20, C20orf144, CSDC2, CSPG4, AGO2, DOK2, ITGA11, DCAF12L2, LCE1A, LILRB5, CYP2W1, MYCNOS, DEFB136, SECISBP2, IFNG,
TMEM277P, NPIPB8, PPP1R12C, ZCCHC14, OPTC, LIF, CSAD, KCNQ4, CIROZ, ZNF326, TPP2, ARRDC4, TAS2R9, SPOCD1, VENTXP1, OR8I2, EEF1A1, YIF1B, SESN3, SLC16A12, STX19, FUT3, HDAC10, ZNF665, YDJC,
NPHS2, RPL36A, LINC00619, STK10, HPS1, AKR1D1, PRAC1, LINC01556, TMEM40, STAC2, F11, CBY2, MAP3K3, ICOSLG, SPMIP3, LOC642131, AMELY, CD8A, MARK2, EIF3L, HCG18, KRTAP4-3, SNAPC2, RCVRN, KCNMB1,
XIRP1, C7, GMIP, SAP18, ZFYVE26, FAM89B, ZNF707, LCE3D, PRKCSH, FGF22, GNRH2, AMER1, TRIM44, ARHGEF35, CABIN1, ZNF500, TP53INP2, CUX1, LOC441124, HGS, NOXRED1, RPL13, RELT, SIGLEC14, DEFB1,
PHOSPHO1, CD248, CDKL5, PLAGL1, NKAPL, MS4A12, THOP1, ACSBG2, HNRNPH2, TNFSF8, C5AR1, MEDAG, KRT1, KRTAP12-3, PTCRA, DOT1L, ATP5PDP3, HBE1, CCDC78, FLJ38379, TAF15, GPR20, XAF1, HDGF, HR,
OR52N4, INSYN2B, MYMK, RNF44, GGA1, PRM1, PHACTR1, TSPEAR, LOC643630, CEP57, ADGRF4, REP15, LOC284600, HSDL2-AS1, TCF21, TMPRSS2, EVA1B, MAP4K4, SMCR8, AGAP2-AS1, PTHLH, HCAR1, NOP53, RPL23AP32, GOLGB1,
OR4C45, CPLX2, IGBP1, PUS3, CD200R1, SLC6A5, NLRP8, TCEAL8, ELOF1, SMG1P1, LINC00261, PRB4, LOC100287869, PARGP1, PTRHD1, RAB11B, ASH1L, TRIM65, HPX, GRAMD1A, ITIH2, SYN1, LBX1, ACTG2, ARHGAP35,
SLC39A5, ZBTB22, COL9A3, GGT6, MOS, DCTN2, EME2, DLL4, GP1BB, CTXN1, EIF3IP1, KRTAP5-10, LINC00319, FAM131B, LZIC, CCL17, GATD1, MAST2, GJA8, BRD3OS, SFMBT2, CYB5R3, OR8K5, PGC, ARNT2,
CEP164, RPS4X, TESPA1, OR5D16, ITPRIPL2, FAM110D, GARIN2, FILIP1L, CCDC185, TAFA5, KAT6B, UBA52, AFDN-DT, PLK3, OR2W5, RETN, GPT, NDRG1, ZNF512B, ATP2A3, LOC730110, CELA2A, CEACAM1, NSMF, GGT3P,
PCDHB19P, AMH, CARD6, MIR646HG, GRXCR1, MAP3K9, MIAT, WIZ, CD93, BCR, ABCC3, LUC7L3, ECSIT, GRK2, GIMAP1, TAPT1-AS1, ANKRD18DP, NSRP1, HEMGN, ARTN, PHKA2, MLX, EDN3, SULT1C3, HBM,
SLC25A47, LRP3, SYT2, TLX1, PRX, LOC284926, BTNL8, FOXQ1, DYTN, PGA3, OR8K1, OR1G1, TBX15, SPANXN4, RPS16, MYBPC3, LEMD2, RPL26, SOCS7, ACVR1B, STX17, RSKR, AIM2, TTC22, USP43,
RPL3L, SGMS2, ZKSCAN1, OR10G4, RPP40, NPDC1, KRTAP21-1, SUPT6H, KCNJ5, SPRR1B, LARP1BP1, HNRNPA1, MUC17, ODAM, ANP32CP, TUBGCP6, DESI1, FSCB, PPP1R3C, KRTAP5-8, PRY2, IQCF5, LOC100288233, ARID3C, STH,
COX6B1, LINC01278, CA1, AMN, ALAS2, TNRC18, MYO5BP2, PRB1, CTIF, LRRC3C, LEF1-AS1, SURF1, C9orf152, USP29, NACC1, SMC1A, STRC, BCAM, FRG2C, LPAR5, AMER2, RNF138, PIWIL2, SNHG8, KRTAP19-7,
GID4, RAI14, GPR3, KRTAP17-1, SSR2, LINC00608, C1orf185, KCNT1, MYO5B, TRPV4, DIP2A, NBEAL1, LILRA1, VN1R64P, CYP3A5, INSM2, GAB4, BPIFA1, OR13J1, RASIP1, OR56B1, TAL1, CEP295, PRR25, RBSN,
ARMH4, SLC22A7, HNRNPA1L2, ARHGAP27, UNC5B, PNLIP, ZFAS1, CYGB, LOC93622, TTC16, TET2, NOS3, LOC284009, AURKC, ICA1L, HHATL, LOC646938, PITX3, PPP3CA-DT, DUS1L, HOXD11, ASB18, SERINC5, CLUHP3, ZNF398,
SCLT1, AUTS2, KRT81, LOC90834, LOC100287430, LOC440311, SOX12, LOC157562, ZNF579, NSD1, LYVE1, CASZ1, STRBP, CCDC97, TBC1D17, IFNA4, RCSD1, CYB5D1, RAB43, RUNX3, N4BP2, GJA5, LGALS12, LINC01144, UBE2O,
FER1L5, TPSD1, CD7, C12orf57, OR5A2, LRP6, ACKR4, MZF1, POMC, NYX, NAPSB, SAXO1, FOXK1, SPEM2, PROP1, USP9Y, PHF2, CYP4F2, OR10Q1, EDA, KRT85, CHD6, POMK, IGSF6, LCE1C,
PFDN2, SIM2, BRD10, FGD5, NOTCH2NLA, SCARA5, LBX2-AS1, G6PD, BDP1, MYL10, MMP28, PAX5, MEX3D, VESTAR, IFT54, EIF3K, FCGBP, WFDC8, COL3A1, EOLA1-DT, HNRNPA1P12, ANP32D, LOC256374, ADGB, RPL7L1,
MS4A6A, CDKN2A, DAB2IP, PROM2, GDPD4, IL37, RACK1, ESF1, AIF1, SPAG11B, HNRNPU, MROH2A, UGT2B7, PPARD, OR2T6, YY2, TEX55, SPATA46, FBXO24, CAGE1, NPRL3, DUSP3, SARM1, ATP5MC2, UXT,
LIMCH1, MAML3, MEX3A, BRDT, FLJ32742, SH2B3, SIGLEC1, RPLP2, SNAPC4, ARHGEF15, ANKRD23, SPIRE2, PRRX2, TRIM41, C11orf21, SAMD4A, ALPG, ZPBP2, TCF25, ZBP1, CRCT1, SF3A2, SLC25A53, FYB1, APOBR,
F5, TMEM213, RAB40AL, MLLT6, MZT2B, HLA-DOB, EPB41L5, IRF2BP2, CYLC1, HDAC7, AGR2, OVCH2, ANAPC15, ANHX, SS18, USB1, HMGA2, RANBP10, BEST4, NOP58, RPL5, CLEC9A, PTPRB, RAPSN, THG1L,
TRIM42, TMSB10, ATP6V0E2, TDRP, CEACAM19, STK11, NR6A1, PRR22, RPL21P44, MBOAT2, PML, KLF14, DPEP2, CD177, SBF1P1, OR7C2, CYP2B7P, LOC100132977, OR3A3, ZBTB7C-AS2, OR4A15, CCR5, PGPEP1, FOXS1, SCGB1A1,
MAL, MIA2, OAS2, TTTY22, LINC00158, GORAB, TPR, KIAA1143, CAPN8, SPTA1, DOCK8, KDM6B, LOC400553, SYDE1, TUFM, FLJ43681, FTH1P14, REEP2, UBE2G2, COL1A1, KLK3, DGAT2L6, POLE, KLK2, FLJ42627,
MYL4, FPR1, XAB2, KCNJ14, SPINK6, TWIST1, SHANK2, C1QTNF7, PPP1R9B, SMG5, GABPB1-AS1, RPL27, ZBTB7A, UCN3, WNK4, PARP10, CD86, SEMA7A, NLE1, REG4, LOC729305, RBM3, ZNF746, ELMOD3, GPSM3,
TBX2, LOC441528, NPBWR2, MYLK2, FGF8, CD226, C6, PTMS, C3, VWA3A, OR13F1, MRGPRE, CASKIN2, POF1B, ERP29, ENG

Gene list: MZ in primary visual cortex
